Organism: Macaca mulatta
Source: Gene Ontology annotations
Aspect: molecular function
Evidence codes: IEA electronic annotation

Genes annotated directly (2):
- ADPRS (ADP-ribosylserine hydrolase): enables, IEA
- OARD1 (O-acyl-ADP-ribose deacylase 1): enables, IEA

GO term: O-acetyl-ADP-ribose deacetylase activity
Catalysis of the reaction O-acetyl-ADP-ribose + H2O = ADP-ribose + acetate. Removes the acetyl group from either the 2'' or 3'' position of O-acetyl-ADP-ribose.
Identifier: GO:0061463
Parent terms: is a deacetylase activity; is a carboxylic ester hydrolase activity
